Organism: Mus musculus
Source: miEAA, miRTarBase mature

microRNAs (2):
- mmu-miR-26a-5p
- mmu-miR-340-5p

microRNA set: 2022-09-02 00:00:00
